Relations of Homo sapiens DBNDD2 in curated interaction databases, through Pathway Commons

DBNDD2 interacts with AGTR1 (IntAct/BioGRID) [PMID 28298427]; CALCOCO2 (IntAct/BioGRID/HPRD) [PMID 16189514]; CSNK1D (BioGRID) [PMID 16618118]; CSNK1E (BioGRID) [PMID 16618118]; CSNK1G2 (BioGRID) [PMID 16618118]; CSNK1G3 (BioGRID) [PMID 16618118]; LMNA (BioGRID) [PMID 24623722]; RIGI (BioGRID) [PMID 32513696]; SFRP2 (IntAct/BioGRID) [PMID 24412244]; VIPR2 (IntAct/BioGRID) [PMID 28298427].